Disease: immunodeficiency 44
Species: Drosophila melanogaster
Database: Alliance of Genome Resources disease annotations
Description: A primary immunodeficiency disease characterized by increased susceptibility to viral infections and adverse multisystemic reaction to vaccination with apparent defects in mitochondrial fission and fusion that has material basis in homozygous or compound heterozygous mutation in the STAT2 gene on chromosome 12q13.3.
Identifier: DOID:0111975
Synonyms: IMD44; PRIMARY IMMUNODEFICIENCY WITH POST-MEASLES-MUMPS-RUBELLA VACCINE VIRAL INFECTION
Parent terms: is a autosomal recessive disease; is a primary immunodeficiency disease
Evidence codes: IEA electronic annotation

Associated genes (1):
- Stat92E (Signal-transducer and activator of transcription protein at 92E): implicated via orthology, IEA based on STAT2 (Hsa)
